Disease: lipoma
Species: Homo sapiens
Database: Alliance of Genome Resources disease annotations
Description: A cell type benign neoplasm that is composed of lipocytes.
Identifier: DOID:3315
Synonyms: atypical lipoma; atypical lipomas; benign lipomatous tumor; benign tumor of adipose tissue; Fatty Tumor; Hibernoma
Parent terms: is a cell type benign neoplasm; is a connective tissue benign neoplasm; is a Adipose Tissue Neoplasms
Child terms with annotated genes: CLOVES syndrome (1)
Evidence codes: IAGP association of genotype and phenotype

Associated genes (1):
- HMGA2 (high mobility group AT-hook 2): implicated, IAGP PMID:7606786

Further genes annotated to more specific terms (1):
PIK3CA
